gtpase
Homo sapiens, Harmonizome dataset Phosphosite Textmining Biological Term Annotations

Set type: biological term
Association: protein-biological term associations by occurrence of biological term in abstracts of publications describing phosphosite on protein
Measurement: association by text-mining

Genes (284):
AAK1 ACACA ACAP1 ACP1 ADAP1 ADD1 AGAP2 AJUBA AKAP13 AKT1 AKT1S1 AMPH ANXA7 AQP2 AQP9 ARAP1 ARAP3 ARFGEF1 ARHGAP15 ARHGAP22 ARHGAP24 ARHGAP31 ARHGAP33 ARHGAP35 ARHGAP5
ARHGDIA ARHGDIB ARHGEF2 ARHGEF7 ASAP1 ASAP3 ATF2 AURKA BAD BAIAP2 BCAR1 BCL2 BRAF BTK CASP8 CAV1 CBL CCKBR CD28 CDC42 CDH5 CDKN1B CEACAM3 CFL1 CHN2
CHUK CREB1 CRK CRYAB CSNK1E CTBP1 CTNND1 CXCR4 CYTH1 CYTH2 CYTH3 DAB1 DAB2 DAPP1 DEF6 DLC1 DNM1 DNM1L DNM2 DOCK1 DOCK7 DOK1 DOK2 DPYSL2 DRG1
ECT2 EEA1 EEF2 EFNB2 EGFR EIF5 EIF6 ELK1 EPHA2 EPHA8 EPHB3 EXOC4 EZR FGFR1 FHOD1 FLNA FLT3 FOXO1 FOXO4 FYN G3BP1 GAB1 GAB2 GEM GFAP
GIT1 GIT2 GNAQ GNAZ GRIA1 GRIA2 GRK2 GSK3A GSK3B GYS1 HCLS1 ICAM1 IKBKB IQGAP2 IRS1 ITGA4 ITGB2 ITGB3 JAK1 JUN KALRN KCNJ3 KDELR1 KDR KIF23
LCK LGR5 LIMK1 LIMK2 LMTK1 LRRK2 MAGI1 MAP2K1 MAP2K2 MAP2K5 MAP2K6 MAP3K11 MAPK1 MAPK14 MAPK3 MAPK8 MAPK9 MAPT MRTFA MSN MTOR MYC MYL12B MYL9 NDEL1
NEK9 NF1 NF2 NGEF NOP58 NOS3 NPM1 NTRK1 NTRK2 OPRK1 OPTN OTUB1 PACSIN1 PAK1 PAK2 PAK4 PAK5 PANX2 PARD3 PARD3B PARVA PDE6G PDGFRA PDGFRB PGAM1
PI4KB PIP5K1C PKN1 PKN2 PLCG1 PLCG2 PLK1 PLXNB1 PPP1R12A PPP1R14A PPP1R1B PRKAA1 PRKAA2 PRKCA PRKCB PRKCZ PTEN PTK2 PTK2B PTPRA PXN RAB11A RAB11FIP5 RAB24 RAB3IP
RAB5A RAB5B RAC1 RACGAP1 RAF1 RALA RALBP1 RALGAPA2 RAN RANGAP1 RAP1GAP RAP1GAP2 RAPGEF1 RAPGEF2 RASA1 RASGRF1 RASGRP2 RB1 RBSN RCC1 RDX RELA RET RGS10 RGS13
RGS14 RGS16 RGS18 RGS19 RGS2 RGS3 RGS4 RGS5 RHOA RHOB RHOU RND3 RPH3A RPLP2 RPS6 RPS6KA1 RPS6KB1 RRAD RRAS RTKN RUNX2 SDCBP SGK1 SH2D3C SH3GL2
SHC1 SIPA1L1 SRC SRF STAT3 STAT5A STAT5B STK16 STK38 STMN1 STXBP4 SYN1 SYNGAP1 SYP TBC1D1 TBC1D4 TERT THOC5 TIAM1 TIAM2 TP53 TRIO TSC1 TSC2 VASP
VAV1 VAV2 VAV3 VIM WAS WASF1 WASL YAP1 ZAP70
